purine ribonucleoside monophosphate biosynthetic process
Candida tropicalis MYA-3404, Gene Ontology annotations

The chemical reactions and pathways resulting in the formation of purine ribonucleoside monophosphate, a compound consisting of a purine base linked to a ribose sugar esterified with phosphate on the sugar.

Identifier: GO:0009168
Synonyms: purine ribonucleoside monophosphate anabolism; purine ribonucleoside monophosphate biosynthesis; purine ribonucleoside monophosphate formation; purine ribonucleoside monophosphate synthesis
Parent terms: is a purine nucleoside monophosphate biosynthetic process; is a ribonucleoside monophosphate biosynthetic process; is a purine ribonucleoside monophosphate metabolic process
Child terms with annotated genes: GMP biosynthetic process (1); IMP biosynthetic process (6)
Aspect: biological process
Evidence codes: IEA electronic annotation

Genes annotated directly (2):
- AAH1 (adenine deaminase): acts upstream of or within, IEA
- CTRG_01184 (AMP deaminase): acts upstream of or within, IEA

Further genes annotated to more specific terms (6):
- ADE1 (phosphoribosylaminoimidazolesuccinocarboxamide synthase)
- ADE2 (phosphoribosylaminoimidazole carboxylase)
- ADE5,7 (bifunctional aminoimidazole ribotide synthase/glycinamide ribotide synthase)
- ADE6 (phosphoribosylformylglycinamidine synthase)
- ADE8 (phosphoribosylglycinamide formyltransferase)
- GUA1 (GMP synthase (glutamine-hydrolyzing))
